Phenotype: increased size of the hypaxial muscle
Species: Xenopus laevis
Database: Xenbase phenotype annotations
Description: An increase in the size of the hypaxial muscle.
Identifier: XPO:0103766
Synonyms: enlarged hypaxial muscle

Genes whose perturbation gives this phenotype (4):
- myf5.L (myogenic factor 5 L homeolog): mRNA injection PMID:16339190
- myf5.S (myogenic factor 5 S homeolog): mRNA injection PMID:16339190
- myod1.L (myogenic differentiation 1 L homeolog): mRNA injection PMID:16339190
- myod1.S (myogenic differentiation 1 S homeolog): mRNA injection PMID:16339190
